Relations of Homo sapiens COMMD9 in MSigDB transcription factor motif sets, through Pathway Commons

COMMD9 has its expression controlled by SREBF1.